# Lymphatic endothelial cell, Ectocervix

Organism: Homo sapiens
Source: CellMarker 2.0
Tissue: Ectocervix
Condition: normal

Marker genes (1):
- PROX1 (prospero homeobox 1): experiment (PMID 34156975)

Cell Ontology: CL:0002138
Papers: Distinct populations of antigen-specific tissue-resident CD8+ T cells in human cervix mucosa. JCI insight 2021 (PMID 34156975)
